Organism: Homo sapiens
Source: Harmonizome dataset HMDB Metabolites of Enzymes
Set type: metabolite
Association: protein-metabolite associations by manual literature curation
Measurement: association by literature curation

Genes (34):
- APOA1 (apolipoprotein A1)
- APOA4 (apolipoprotein A4)
- APOA5 (apolipoprotein A5)
- APOB (apolipoprotein B)
- APOC3 (apolipoprotein C3)
- APOE (apolipoprotein E)
- CD36 (CD36 molecule (CD36 blood group))
- CEL (carboxyl ester lipase)
- CES1 (carboxylesterase 1)
- CETP (cholesteryl ester transfer protein)
- CPT1A (carnitine palmitoyltransferase 1A)
- CPT1B (carnitine palmitoyltransferase 1B)
- CPT2 (carnitine palmitoyltransferase 2)
- DGAT1 (diacylglycerol O-acyltransferase 1)
- DGAT2 (diacylglycerol O-acyltransferase 2)
- LIPA (lipase A, lysosomal acid type)
- LIPC (lipase C, hepatic type)
- LIPE (lipase E, hormone sensitive type)
- LIPF (lipase F, gastric type)
- LIPG (lipase G, endothelial type)
- LPL (lipoprotein lipase)
- MGLL (monoglyceride lipase)
- MOGAT1 (monoacylglycerol O-acyltransferase 1)
- MOGAT2 (monoacylglycerol O-acyltransferase 2)
- MOGAT3 (monoacylglycerol O-acyltransferase 3)
- MTTP (microsomal triglyceride transfer protein)
- P4HB (prolyl 4-hydroxylase subunit beta)
- PLB1 (phospholipase B1)
- PNLIP (pancreatic lipase)
- PNLIPRP1 (pancreatic lipase related protein 1)
- PNLIPRP2 (pancreatic lipase related protein 2 (gene/pseudogene))
- PNPLA3 (patatin like domain 3, 1-acylglycerol-3-phosphate O-acyltransferase)
- PNPLA4 (patatin like domain 4, phospholipase and triacylglycerol lipase)
- SLC27A1 (solute carrier family 27 member 1)

Gene set: TG(14:1(9Z)/22:1(13Z)/20:2n6)
Link: http://www.hmdb.ca/metabolites/HMDB48033
